InVitro_Bild06_206genes
Homo sapiens, GeneSigDB

Supplemental Table 1a. Genes that constitute pathway signatures. human c-Myc

Tissue: In Vitro
Study organism: Human
Platform: affy_U133Plus2
Source paper: PMID 16273092, TableS1a1

Genes (175):
NLE1, VMP1, ATP2B4, FGD6, CDK4, AL590708.1, IPO4, KRTAP2-3, DDX18, UTP14A, MCRIP2, HK2, FAM86B2, FARSB, DGKA, HSPA6, UTP25, DDX28, AC090699.1, PLD6, SLITRK6, PRR5, SCFD2, MRTO4, RP1-239B22.1,
MEAK7, ANAPC1, AC068020.1, CDCA8, RP11-556O5.3, SPTAN1, PLEC, XPO5, BCS1L, COL5A1, RNF213, FARSA, LSG1, GPRC5A, RPP40, AC104066.1, SMTN, SLC29A2, RABEPK, TINF2, SRM, RRP9, MCOLN2, INTS6L, ADGRF1,
SERPINB1, IMP4, TGM1, ZNF667, UTP14C, ALDH1B1, DDX10, LTBP2, AKAP12, IRF9, TUBA1A, SNORD22, NOP16, C19orf48P, SESTD1, TFB2M, RHBDF1, METTL1, CGN, TNFAIP2, GPD1L, DUSP2, TTLL12, TMEM97, DHRS1,
AC114737.5, WDR12, SUPV3L1, CCDC86, LAMC2, KICS2, TRIOBP, UTP20, SSH3, DDAH2, YPEL3, FGF11, FAM168A, KCNQ5, SMURF1, DKC1, TCOF1, GPATCH4, ZNF236, TAF4B, EXOSC5, ALS2CL, COL1A1, RCL1, AHNAK,
CFLAR, COL8A2, ATIC, ABL2, AIMP2, FAM193B, BOP1, MAP3K6, SFXN4, DCAF4, FGFBP1, HSPA1B, RUNX1, OR2A7, SORL1, PLEKHG3, FAM86B1, H2AC6, UBE2D4, BID, C11ORF48, BEND3, SLC12A8, OVCA2, SLC19A1,
VAMP1, EMP1, UBALD1, ERBB3, ZBED2, CDK2, DUOX1, GEMIN5, CIART, WSB1, DAB2, CCDC78, ECE2, ANGEL1, WDR74, AGPAT5, HSPD1, TGM2, ABCC3, DUSP22, FCHSD1, ERCC1, SAT1, MTMR11, SLC6A8,
PCYOX1L, MON1A, ALG3, ADAM8, MIR21, KHNYN, TRMT1, BMAL1, UBIAD1, BMAL2, PLEKHG2, MEG3, DHODH, STMN3, CCDC137, CCNG2, LINC00173, PTRH2, ADAMTS15, SORD, UTP4, HS6ST2, EPS8L1, ACSS2, ADISSP
